Relations of Homo sapiens CBLL1 in MSigDB transcription factor motif sets, through Pathway Commons

CBLL1 has its expression controlled by CREB1; ELK1; FOXO4; GTF3A; KLF12; NRF1; PAX4; SP1.